arc ant DL
Caenorhabditis elegans, Alliance of Genome Resources curated wild-type expression

Embryonic cell of pedigree ABalpaappaa, interface between pharynx and hypodermis, form anterior part of the buccal cavity.

Identifier: WBbt:0004572
Synonyms: ABalpaappaa
Parent terms: is a anterior arcade cell; is a embryonic cell

Genes expressed here (1):
- pha-4 (Defective pharyngeal development protein 4): (Nematoda Life Stage, in situ reporter) PMID:31525188
